microRNA set: SOD3
Species: Homo sapiens
Database: miEAA, NPInter mature

microRNAs (2):
- hsa-miR-548q
- hsa-miR-24-2-5p
